pemphigus
Mus musculus, Alliance of Genome Resources disease annotations

An autoimmune disease of skin and connective tissue that is characterized by blistering of the outer layer of the skin and mucous membranes (mouth, nose, throat, eyes, and genitals), causing lesions and blisters that are easily ruptured.

Identifier: DOID:9182
Parent terms: is a autoimmune disease of skin and connective tissue; is a bullous skin disease
Child terms with annotated genes: Hailey-Hailey disease (6); pemphigus vulgaris (2)
Evidence codes: IEA electronic annotation

Associated genes (11):
- H2-Aa (histocompatibility 2, class II antigen A, alpha): implicated via orthology, IEA based on HLA-DQA1 (Hsa)
- Mbl2 (mannose-binding lectin (protein C) 2): marker via orthology, IEA based on MBL2 (Hsa)
- Cast (calpastatin): implicated via orthology, IEA based on CAST (Hsa)
- H2-Eb1 (histocompatibility 2, class II antigen E beta): implicated via orthology, IEA based on HLA-DRB1 (Hsa)
- Il2 (interleukin 2): implicated via orthology, IEA based on IL2 (Hsa)
- H2-Ab1 (histocompatibility 2, class II antigen A, beta 1): implicated via orthology, IEA based on HLA-DQB1 (Hsa)
- Cat (catalase): marker via orthology, IEA based on CAT (Hsa)
- Cd40 (CD40 antigen): implicated via orthology, IEA based on CD40 (Hsa)
- Cd40lg (CD40 ligand): marker via orthology, IEA based on CD40LG (Hsa)
- Cd36 (CD36 molecule): implicated via orthology, IEA based on CD36 (Hsa)
- H2-Eb2 (histocompatibility 2, class II antigen E beta2): implicated via orthology, IEA based on HLA-DRB1 (Hsa)

Further genes annotated to more specific terms (7):
- Atp2b3 (ATPase, Ca++ transporting, plasma membrane 3)
- Dsg3 (desmoglein 3)
- Atp2c2 (ATPase, Ca++ transporting, type 2C, member 2)
- Atp2b4 (ATPase, Ca++ transporting, plasma membrane 4)
- Atp2b1 (ATPase, Ca++ transporting, plasma membrane 1)
- Atp2b2 (ATPase, Ca++ transporting, plasma membrane 2)
- Atp2c1 (ATPase, Ca++-sequestering)
